Gene set: D-502MG
Species: Homo sapiens
Database: Harmonizome dataset Sanger Dependency Map Cancer Cell Line Proteomics
Link: https://cellmodelpassports.sanger.ac.uk/passports/SIDM00208
Set type: cell line
Association: gene-cell line associations by differential expression of genes across cell lines
Measurement: protein expression by mass spectrometry

Higher abundance (100):
POLA1 NES CLIP1 CDC42BPB SNX24 AKAP12 THOC7 ALDH1A3 FHL2 BMP2K NEK5 ARL15 ZNF462 DCTN5 CHD7 JUND LOC105371242 ARHGAP12 DYNLL1 MYH9 MYL6 FBLIM1 MEAF6 SLC7A1 PPP6C
EXOC1 CNN3 MRPL52 EFNB2 RBP1 JAG1 GLIPR2 LIMS1 MYH14 CDC123 BCAP29 NRCAM ZNF512 KPNA6 RPRD2 XPO7 ATF7IP IRAK1 SLC25A12 CEND1 LOC105371637 ITSN1 RAB2B TACC1 FAM117B
ENAH RBM3 RPUSD3 SLC29A2 ZWILCH TOPBP1 BANP ATG5 SLC39A7 CTSZ GABPA PPP1R12A SLC12A4 NAA35 PPP2CB CROCC NRP2 TPM2 VPS11 OCIAD2 KCTD1 MED15 L2HGDH RPF1 PREP
MAP1B RAP1A DNMBP DYNLL2 RAB31 MED4 RAD18 CALD1 TAB2 NDC1 PAWR TATDN1 WDR74 PPP1R21 RAB11FIP1 CNOT12 ANAPC4 FUCA2 SCAMP1 DDX10 PYGB CSRP2 MICAL3 UBAC2 MACF1

Lower abundance (98):
ACTL9, ASF1A, BIN1, BOP1, C11orf16, CAPN7, CDK18, CHERP, CMSS1, COA7, COG3, COL17A1, COMMD9, CPSF2, CRNKL1, CTR9, CTSS, CXorf38, DAGLB, DCAF7, DDI2, DDX41, DDX51, DHX29, EARS2,
EHMT2, ELAC2, ELMO1, EMC4, EMG1, ERN2, FBLL1, FBXO7, FMN2, GGA2, GNPDA1, HDHD3, HEATR3, HSPA1L, HTATIP2, IGSF3, ISY1, JAK1, KNOP1, LACTB, LAMTOR4, LOC105374608, LRCH4, MAP3K7, MDP1,
MRTO4, MTIF2, NAA20, NEDE, NFRKB, NGDN, NIF3L1, NRF1, NSMCE2, NT5DC3, NUP43, PCBP3, PCNT, PELP1, PHKA2, PIR, PNO1, PNPT1, POLG, POLR2K, PPP4C, PREB, PRR14, PRRC2A, PTGES,
PUS1, RAB29, RAVER1, RBM15, RNF14, RPP30, RRP15, SEC61G, SIKE1, SLC25A11, SMARCA4, STX2, STX8, SUZ12, TACO1, TENM3, TSR1, UBE2E1, UBXN6, UTP3, VPS25, YME1L1, ZW10
